Organism: Canis lupus familiaris
Source: Gene Ontology annotations
Aspect: molecular function
Evidence codes: IEA electronic annotation

Genes annotated directly (1):
- CD4 (CD4 molecule): enables, IEA

GO term: interleukin-16 binding
Binding to interleukin-16.
Identifier: GO:0042011
Synonyms: IL-16 binding
Parent terms: is a cytokine binding
